positive regulation of gene expression via chromosomal CpG island demethylation
Sus scrofa, Gene Ontology annotations

An epigenetic gene regulation mechanism that positively regulates gene expression by demethylation of cytosine residues in chromosomal CpG islands. CpG islands are genomic regions that contain a high frequency of the CG dinucleotide and are often associated with the transcription start site of genes.

Identifier: GO:0044029
Synonyms: DNA hypomethylation of CpG island; hypomethylation of CpG island; positive regulation of gene expression via chromosomal CpG dinucleotide demethylation
Parent terms: is a transcription initiation-coupled chromatin remodeling
Aspect: biological process
Evidence codes: IEA electronic annotation

Genes annotated directly: involved in, IEA (6):
AICDA, APEX1, APOBEC1, APOBEC2, EGR1, TET1
